methylglyoxal degradation VI
Homo sapiens, Biocyc, Enrichment Map gene sets

Identifier: MGLDLCTANA-PWY

Genes (1):
LDHD
